Organism: Mus musculus
Source: Enrichr library ESCAPE
Set type: gene sets from embryonic stem cell studies: binding targets, perturbation responses, interactions and screen hits
Resource: http://www.maayanlab.net/ESCAPE/

Up-regulated or higher (358):
Daam1, Hmmr, Wdr72, Phf14, Upk1a, Ppp2r2b, Mettl16, Trim71, Plch1, Gmppa, Hoxb1, C9ORF46, Tipin, Acadsb, Slc25a13, Lyrm2, ZNF660, Usp44, Iqgap2, Tfrc, Sp8, ZNF23, Ica1, Rit2, Kcnd2,
Nostrin, C1ORF172, Herc1, Tgif2, Dhx35, Hey1, Cab39l, Prdm14, Adipor2, Cpsf6, Sh2d4b, Mycn, Cd1d1, Rasl11b, Erich1, Lama3, Wnt3a, Lmo3, Actl6b, Sp3, Slco4c1, Lrrc2, Cd247, Prkcb, Fabp6,
Pcmtd2, Mvb12a, Zbtb14, DBC1, Ppm1h, Sp110, Kdm4c, Runx1t1, Pdzrn3, Zmym6, Lrat, Iqce, Gabrg2, Mfap3l, Slc35d3, Mta3, Hook2, Trerf1, C21ORF59, Nptx1, Cdca7, Ptch1, Slamf6, Pias2, Lypd6,
Cachd1, Nlgn1, Tln2, Camk1d, LOC644096, Semg1, Sox2, Nln, Lrfn5, Ddx43, Hsd17b8, Gldc, Zscan2, Nectin1, Gpc3, Foxo1, Ppfibp2, Slc39a8, Gstz1, Bdh1, KIAA0644, Fam117b, Gng2, Srek1, Eif4a3,
Map7, Sntb1, Gdf11, C17ORF61, Wdr25, Smad6, Flad1, Ube2g1, Rbms1, Cwc27, Ercc6, Ccne2, Grhl2, KIAA1012, Traf2, C3ORF26, Khdrbs1, Rps7, Hmg20a, Taf15, Polr3gl, Rbm17, St6galnac6, Fam110d, C20ORF94,
Pkp4, C12ORF43, C18ORF56, Lin28a, Mtx2, Rtn4ip1, Xylt1, Ccnyl1, Sphk2, Fzd5, Nlk, B4galt6, Sorl1, Prrt3, Rnd2, Myo5c, Psme4, Tarbp1, ZNF649, Nicn1, Gtf3c4, Ssh3, Rab37, P3h2, Bmpr1a,
Nsun6, Acss2, Fancl, Cracr2b, Bcor, Clybl, Vars1, Lrba, Ints10, Mrps28, KIAA0999, Bms1, Pitx2, Septin11, Wwc1, Spire2, Tns3, Chchd3, Wdr59, Slc44a3, Afg3l2, Agk, Nmu, Klf8, Ints3,
Noc4l, Myo3a, Sulf1, Lars2, Rad1, Srbd1, Prex2, Zfp90, Itpk1, Arhgap8, C6ORF70, Sox13, Sall3, Itpr2, Mat2b, C14ORF115, Dlg2, Actl6a, Tsn, Atp4a, E2f3, Adamtsl1, Tiprl, Nol11, Msra,
PUNC, Ythdf2, Svopl, Angpt1, Bag6, Zcchc3, Mmp25, Cps1, Lhfpl4, Golm1, Raly, Tbc1d31, Mfng, Hdhd5, Comtd1, Etv4, Ano10, Akr1a1, Sash1, Bst2, Sema4a, Det1, Sox4, Thoc1, Apc,
Ppargc1b, Cd40, Trim9, Snx13, Pbx1, KIAA0182, Pcca, Ror1, Stmn1, Cripto, Pold3, Tmt1a, Cryba4, Kcnq1, Tcf7l1, Mrpl40, Pou2f1, Rfc3, Phldb2, Grm4, Vps52, KIAA1576, RBM23, ZNF607, Sephs1,
Cntrl, Plxdc2, Laptm4b, Tdrd3, Zfp37, Art3, Ca4, Ttc4, Nucleolin, Kdm2b, Bcl9, Gdf3, Cda, Tube1, Foxo4, Ccdc28b, Lsm6, Msc, Myo10, Pgm1, Zcwpw1, Sh3bgrl2, Epb41l2, Sall2, Wbp4,
Srf, Bcl11a, Zfp341, Sema5b, Suox, Grpel1, Nfatc1, Myo5a, Pank2, Hsd17b4, Jarid2, C1ORF106, Pou5f1, Nolc1, Mpped2, Stap2, Cdc25a, Arrb1, Fabp3, Tbc1d8, Fbxl6, Ska2, CCDC4, Zmynd8, C12ORF35,
Jade1, Chst9, Fos, Btbd16, Atp1b2, Slc29a3, Orai3, Rcor2, ZNF429, Kirrel2, Zfp219, Axin2, Cdca4, Snrnp70, Kmt5b, Hps5, Abhd12b, Dhx30, Phlpp1, Tbc1d16, Ier3ip1, Nasp, ZNF675, Zcchc7, Bnc2,
Pdcd5, Abhd17c, Hdgf, Mmaa, Mtif3, Tmem144, Auts2, Frem2, Has2, Ring1, Septin9, Sncaip, KIAA0406, Slc7a2, Sohlh2, Aqp2, Rasal2, Dscaml1, Lrp2, Dnmt1, Arv1, Ugdh, Foxd3, Cdc50b, C14ORF118,
Efhc2, Crlf1, FLJ46082, AK3L1, Scg5, Rsf1, Aldh1a1, C21ORF63

Down-regulated or lower (638):
Aatf, Abhd10, Abhd14a, Abtb2, Acadl, Acox3, Actn1, Actr3, Acvr1b, Adam17, Adamts5, Adamts9, Adcy6, Adcy9, Afap1, Afap1l2, Aff3, Agap1, Agap3, Akap13, Akip1, Aldh1a3, Alpk2, Ammecr1l, Amot,
Angpt2, Ank1, Ankrd1, Ano6, Anp32b, Antxr2, Anxa11, Anxa2, Anxa3, Apcdd1, Araf, Arf5, Arhgap21, Arhgap30, Arhgef17, Arhgef2, Arhgef6, Arid3a, Arid5a, Arid5b, Asap1, Asic2, Ass1, Asxl1, Atn1,
Atp2b4, Aven, B4galt1, Bach2, Basp1, Bcar3, BCAS4, Bcat2, Bcl2l1, Bcl7c, Bdnf, Bin1, Bmal1, Bmf, Bmp4, Bptf, Btg2, C10ORF116, C10ORF141, C11ORF49, C12ORF5, C14ORF101, C16ORF72, C18ORF24, C1ORF144,
C20ORF194, C20ORF43, C2ORF18, C6ORF15, C7ORF10, Cacna1c, Cacna2d3, Cadm1, Cadm4, Calca, Cald1, Caln1, Camk2d, Camk2n1, Cant1, Cap2, Capn2, Cavin1, Cbfa2t2, Ccdc126, Ccdc50, Ccdc92, Cckbr, Ccng2, Cd36,
CD58, Cdc25b, Cdc42bpa, Cdc42ep1, Cdc42ep3, Cdc42ep4, Cdcp1, Cdh10, Cdh13, Cdh2, Cdk19, Cdk6, Cdkn2a, Cds2, Cdx1, Cdyl, Cebpg, Celf2, Cers6, Ces1g, Chd9, Chst7, Clasp2, Cldn11, Cldn3,
Cldn6, Clec16a, Cmbl, Cnn2, Cnot6, Cntnap1, Cntnap2, Cobl, Cog5, Col1a2, Col4a1, Col4a2, Col4a6, Col9a2, Colgalt1, Colgalt2, Coro2b, Cotl1, Cpeb4, Cpne4, Cpq, Cpxm2, Crip1, Crk, Csad,
CSHL1, Csk, Csmd2, CST1, Ctbs, CTSL2, Cttn, Cuedc1, Cyp1b1, Cyp26b1, Dach1, Dact1, Dclk1, Dctn5, Ddah1, Ddah2, Ddr1, Dennd1a, Dennd6a, Dera, Dhx32, Dip2c, Dlgap4, Dlx5, Dnajb5,
Dnajc15, Dock3, Dpf3, Dr1, Dusp10, Dusp12, Dym, Dysf, Edem1, Eef1g, Efhd1, Efna1, Efnb1, Efnb2, Egln1, Ell2, Emd, Emilin2, Endod1, Eno1, Esyt2, Etv5, Ext1, F13a1, F2rl1,
Fam110b, Fam135a, Fam24b, Fbn2, Fbxw7, Fcmr, Fgf1, Filip1l, Flrt2, Fnbp1, Fosl1, Fosl2, Foxa1, Foxd1, Foxk1, Foxp4, Frmd6, Fscn1, Fxr2, Fyn, Fzd2, Gab2, Gabbr2, Gad1, Galnt10,
Gbf1, Gch1, Rgs16, Gdpd5, Gfod1, Gfra1, Ggh, Gja3, Gjb2, Glipr1l1, Glrx2, Gna14, Gng3, GOLGA8B, Got1, Gpc1, Gpc4, Gpc6, Gpr176, Gpr87, Gprc5c, Grhl3, Grk5, Gsn, GTF2IRD2B,
Hacd2, Hck, Herc4, Herpud1, Hes2, Hhat, Hipk2, Hivep1, Hkdc1, Hmbox1, Hmga2, Hp1bp3, Hs6st2, Hsf2bp, Ier5, Ier5l, Iffo1, Ift22, Igdcc4, Igf1r, Igf2bp2, Igf2r, Igfbp2, Igfbp5, Il1rap,
Il1rapl1, Il4ra, Ints7, Iqck, Irs1, Itfg1, Itga11, Itga5, Jag1, Jdp2, Jund, Jup, Kcnk1, Kcnma1, Kctd1, Kctd10, Kctd20, KIAA0746, KIAA1026, KIAA1128, KIAA1217, Kif5b, Klf13, Klf9, Kmt2a,
Kmt2e, Kmt5a, Krt8, Lamb1, Lamc1, Lcor, Ldlrad4, Lemd2, LHFP, Lhx1, Lhx2, Limch1, Lims1, Lims2, Lman2l, LOC162073, Lpp, Lsamp, Lyl1, Macf1, Macroh2a1, Macroh2a2, Mafb, Maged1, Mamdc2,
Man1a, Man1b1, Map1a, Map3k20, Map3k7, Map4k4, Map6, Mapkapk2, Mast4, Mbnl2, Mboat1, Mctp1, Mcu, Mecom, Mef2d, Meis1, Meis2, Memo1, Mertk, Mex3b, Mex3d, MGC24039, MGC70863, Mgst3, Mical2,
Mief1, Mkx, Mmp2, Mn1, Mpzl1, Msx1, Mta2, Mtmr3, Mvb12b, Myh9, Myl7, Myo1d, Nanos3, Nav2, NBPF1, NBPF10, NBPF20, NBPF3, Nceh1, Ncoa6, Ndfip1, Necap2, Nell1, Nenf, Nfic,
Nfkb2, Ngf, Niban1, Nktr, Nox4, Nrp2, Nt5c2, Ntm, Ntng1, Nuak1, Nuak2, Numb, Oaf, Odf2l, ODZ3, Olfml3, Olig2, Id3, Osbpl6, P2rx4, Pacs1, Palld, Pappa, Pag1, Parp3, Parp6,
Parva, Patj, Pcdh19, Pde4d, Pdgfb, Pear1, Phc2, Phf19, Phf21a, Phgdh, Picalm, Pid1, Pigg, Pigh, Pkm, Pknox2, Plac8, Plaur, Pld1, Plekhg3, Pllp, Pm20d2, Pmaip1, Pnma2, Poc1a,
Poc1b, Pparg, Ppargc1a, Ppfibp1, Ppp1r14a, Ppp1r14c, Prdm8, Prelid3a, Prickle2, Prkca, Prkch, Prkd1, Cap1, Pthlh, Ptk2, Ptk7, Ptp4a2, Ptpn14, Ptprj, Ptprm, Pura, Pmp22, Pxn, Tns1, Rab11a,
Rab25, Rab31, Rai1, Rala, Rap1gap2, Rapgef1, Raph1, Rara, Rbm24, Rcan2, Rffl, Rftn1, Rgs20, Rgs9, Rheb, Rhob, Rhobtb3, Rhog, Ripply3, Rnf130, Rnf216, Rnf24, Rnf4, Rnls, Ror2,
Rp9, Rragd, Rras, Rras2, Rtl5, Rtn4, Runx1, Runx3, S100a11, S100a16, S100a6, Samd4, Sbf2, Schip1, Scn7a, Scube3, Sec11a, Sema3c, Serac1, Serp1, Serpinb8, Sertad2, Aig1, Sfn, Sfrp1,
Sfxn5, Sgpl1, Spp1, Sh3bgrl3, Sh3gl1, Sh3gl3, Sh3pxd2a, Sh3rf2, Sipa1l2, Sirpa, Skap2, Slc10a7, Slc15a4, Slc1a4, Slc25a37, Slc29a4, Slc35b3, Slc35c1, Slc35d1, Slc35f2, Slc35f3, Slc46a1, Slc4a2, Slc66a2, Slc7a5,
Slc9d1, SLFN13, Smad3, Smad5, Smyd2, Smyd3, Snap25, Snx2, Soat1, Socs3, Socs5, Sorcs1, Spag1, Spcs3, Spon1, Spred2, Spryd3, Sptan1, Srgap1, Ssr2, St3gal1, Stard13, Stard3, Steap3, Stk24,
Ston1, Stx12, Sulf2, Sun2, Supt3, Svil, Sybu, Syt7, Tacstd2, Tanc1, Tbc1d19, Tbc1d20, Tbc1d9, Tbl2, Tcea3, Tceal9, Tcf12, Tead3, Tgfa, Tgif1, Thra, Timp3, Tln1, Tmbim6, Tmem123,
Tmem131, Tmem131l, Tmem14a, Tmem255a, Tmem41a, Tmem41b, Tmem88, Tmod3, Tnfrsf10b, Tnfrsf19, Tnfrsf21, Tomm34, Tox3, Lcp1, Traf5, Trh, Trim44, Trio, Trip4, Tsc22d4, Tspan14, Tspan15, Tspan18, Tspan5, Tspan9,
Ttc3, Ttyh3, Tuba4a, Txnrd1, Uap1l1, Ube2e2, Ube2h, Ube2j1, Ufm1, Uhrf2, Unc5a, Unc5b, Usp3, Usp53, Vps37b, Wee1, Wls, Wnt5b, Xkr4, Ypel2, Ywhaq, Ywhaz, Zdhhc14, Zeb2, Zfhx3,
Zfp46, Zfp503, Zfp518b, Zfp521, Zfp532, Zfp800, Zfr, Zhx2, Zmiz1, ZNF154, ZNF213, ZNF823

Gene list: PRDM14-20953172
Study: PMID:20953172
